# Isoflavones

Organism: Homo sapiens
Source: Harmonizome dataset CTD Gene-Chemical Interactions
Set type: chemical
Association: gene-chemical associations by manual literature curation
Measurement: association by literature curation

Any isoflavonoid with a 3-aryl-1-benzopyran-4-one (3-aryl-4H-chromen-4-one) skeleton and its substituted derivatives. (Chemical Entities of Biological Interest Ontology, CHEBI_38757)

Genes (78):
CNN1 HSP90AB1 PTBP1 DSTN ESRRA KLK3 CKB HNRNPM ATP5F1B ALDOA ANXA6 FAS ENO1 DDX1 BAX CDKN1B MYH9 AHR PABPC1 CYP1A1 IGF1 ATM ANXA2 DES H2AX
CAPZA2 KNG1 H1-3 FN1 ACTN1 GAPDH PDIA3 HSD3B1 WDR1 DCN OLFML3 ERP29 VCP HSPA2 CCND1 ANXA5 CYP17A1 ABCC1 CDKN1A NPM1 SRD5A1 RELA BCL2 CXCL8 LEP
H2AC18 EZR KRT8 CSRP1 H2BC9 ADIPOR2 NOTCH1 KRT19 HSPA5 ESR1 TNF CASP3 ATP5F1A ESR2 ANXA1 CHEK2 TAGLN CELSR2 ESRRB FOXO3 TP53 ADIPOQ BCL2L1 LMNA KRT5
TMPO S100A8 FASN

Link: http://ctdbase.org/detail.go?type=chem&acc=D007529
